# ABplaaaaapp

Organism: Caenorhabditis elegans
Source: WormBase anatomy annotations

embryonic cell

Genes expressed here (4):
- ten-1 (EGF-like domain-containing protein;Teneurin-1;Tox-GHH domain-containing protein): WBPaper00025239 | enriched, WBPaper00061340
- egl-18 (Putative transcription factor egl-18): WBPaper00004833 | enriched, WBPaper00061340
- hcp-3 (Histone H3-like centromeric protein hcp-3): uncertain, WBPaper00005281
- elt-6 (Transcription factor elt-6): WBPaper00004833

Genes expressed here: enriched, WBPaper00061340 (298):
adt-1, aha-1, ahr-1, alr-1, aqp-12, arl-13, arl-3, arl-6, arrd-2, asp-4, ast-1, attf-4, bam-2, bath-38, bbs-1, bbs-2, bbs-4, bbs-5, bbs-8, bbs-9, bmk-1, C01G10.15, C03A7.2, C04A11.2, C05E4.15,
C06A6.7, C06E7.4, C08F1.10, C16B8.4, C17E4.1, C17E4.19, C23F12.4, C24H12.1, C27A2.8, C30A5.10, C30A5.4, C40A11.4, C42D4.18, C43D7.8, C43H6.6, C44B11.1, C52A10.3, C56E6.4, C56G2.5, cah-6, cank-26, cav-1, ccb-2, ccep-135, ccep-290,
ccpp-1, cdh-12, cdh-4, cec-4, cec-8, ceh-43, ceh-57, ceh-58, che-10, che-11, che-13, che-2, clc-31, clec-197, cnd-1, crb-1, crb-3, ctsa-1.1, cutl-29, cyb-1, daf-10, daf-19, del-2, dro-1, dyf-1,
dyf-11, dyf-13, dyf-17, dyf-2, dyf-3, dyf-5, dyf-7, dylt-2, dzpr-1, E01A2.8, E02C12.11, egl-30, egl-43, egl-46, enee-1, F10E7.1, F13E9.11, F15D4.5, F23B12.4, F28H1.1, F30F8.5, F31D4.8, F32E10.5, F35D2.3, F38B7.3,
F38G1.3, F45E4.6, F46H5.3, F47G4.4, F48E3.9, F53A2.1, F53A2.3, F53C11.5, F54D5.5, F57A8.1, F59B10.2, famh-161, fbxa-81, fbxb-100, fbxb-29, fbxb-37, fbxb-42, fbxb-43, fbxb-44, fbxb-69, fbxb-77, fbxb-88, fbxb-98, fbxc-19, fbxc-29,
fbxc-50, fbxc-51, fkh-8, fmi-1, fmil-1, frm-2, fsn-1, gasr-8, gid-1, glc-2, H37A05.4, hex-2, hil-2, hil-3, hil-6, hil-7, his-24, hlh-13, hmg-1.1, hmg-1.2, hrpa-1, hsp-1, hsp-16.48, htz-1, hum-10,
ife-1, ift-139, ift-20, ift-74, ift-81, ifta-1, ifta-2, igcm-4, irx-1, jbts-14, K01F9.2, K04F10.2, K07C11.10, K07D4.4, kbp-3, knl-2, kola-3, lelo-3, lgc-20, lgl-1, lim-7, lin-17, lin-5, lron-3, M01B12.4,
M01D1.12, M01H9.4, M03E7.2, mab-20, maph-9, mapk-15, mec-6, mis-12, mix-1, mks-1, mks-3, mks-5, mks-6, mksr-2, mnk-1, mpst-7, mtm-5, nlr-1, noca-1, nphp-1, nphp-4, npr-29, nud-1, olrn-1, osm-1,
osm-12, osm-5, osm-6, pcmd-1, pdl-1, pha-1, phac-1, plin-1, pop-1, pqn-37, psd-1, ptc-1, ptr-25, R01H2.8, R04B3.2, R07E5.17, R12H7.4, R13A5.11, rab-10, rab-28, ral-1, rgs-9, rig-4, rig-5, riok-1,
rpi-2, rsa-1, sax-7, sgo-1, skr-19, skr-20, slcr-46.1, smrn-1, spe-58, spig-12, srd-3, srgp-1, srp-2, swah-1, swsn-9, syd-9, sys-1, T02G5.3, T06E6.10, T09B4.5, T16A1.10, T26A8.3, talp-3, tba-9, tbca-1,
tbcb-1, tctn-1, tli-1, tmem-107, tmem-17, tmem-218, tmem-231, tol-1, tos-1, ugt-50, unc-129, unc-33, unc-53, unc-83, unc-86, vab-1, ver-3, W04A8.4, W10D9.1, wdr-31, wdr-60, xbx-4, Y102A11A.9, Y105C5B.20, Y116F11A.1,
Y11D7A.7, Y17D7B.10, Y17G9B.2, Y17G9B.8, Y37E11B.2, Y45G5AM.7, Y47G6A.32, Y50C1A.2, Y50E8A.5, Y53F4B.51, Y54F10BM.9, Y6D1A.1, Y75B8A.18, Y82E9BL.2, ZC13.2, zchc-1A, ZK1248.19, ZK682.7, ZK809.5, ZK813.5, ZK930.6, ZK973.11, ztf-1

Identifier: WBbt:0006428
Parent terms: is a embryonic cell
